Gene set: Hepatovirus A 1C VP3 mature peptide
Species: Homo sapiens
Database: Enrichr library Virus-Host PPI P-HIPSTer 2020
Set type: human proteins that interact, or are predicted to interact, with a virus or viral protein
Resource: http://phipster.org/

Genes (17):
STAT1, STAT3, SRC, CD8A, ITGA4, TUBB, YWHAB, GRB2, SFN, YWHAH, YWHAZ, VCAM1, YWHAQ, NPM1, YWHAG, YWHAE, FN1
